Organism: Homo sapiens
Source: Harmonizome dataset CTD Gene-Disease Associations
Set type: disease
Association: gene-disease associations by manual literature curation
Measurement: association by literature curation

Genes (160):
ACAD8, TMEM63A, CAT, CCT7, SNX5, APEX1, ABCF1, PRKAB1, TERT, URM1, ZEB2, DPAGT1, DDB1, ARFGAP2, EGFR, CDH1, NDUFA2, PLPP1, PRPF19, FGF2, IDH3B, MIR200C, ABCC1, PHB1, RXRB,
ABCA7, CLCN3, ABCF2, YY1, CPSF1, CCNE1, SREBF2, ATF2, KEAP1, ALDH7A1, ABCC6, RPL18, UBXN1, SUCLG1, PPP2R1A, ESR1, EGF, SERBP1, CHEK2, MYC, TAF15, NDUFV1, HIKESHI, RPS6, ABCC11,
FKBP2, RPL13, RPL15, TRAP1, RAD23A, BOP1, PTOV1, ERBB2, NDUFS1, SNRPB, PTEN, FAM168A, RPS15, RPS19, PTPRF, MIR200B, PA2G4, ING1, STAT1, KDM1A, SOD3, RPS26, RPS21, NBAS, MRPS11,
ARG2, NAXD, POLR3K, WDR46, MRPS18B, CYP2A6, PREP, ABT1, COPS7A, CSTA, SOD2, RAP1GAP, ATP7B, BCL2, PDHA1, CTSB, CTSC, RRP9, EPHA2, RRM1, HNRNPL, ABCB1, ABCB4, KLK3, ZNF593,
ZEB1, MRPL13, CNPY2, TXNIP, EXOSC5, RANBP10, RIGI, HRAS, ABCA13, CDH2, PUS1, CLN3, SYMPK, PTPA, AMFR, NOP56, ABCD4, GSTP1, PRDX3, CGA, M6PR, MMP2, PRDX4, CRP, MAPK14,
BCL2L1, MDM2, SOD1, TGFB1, PLAT, MGMT, PCNA, CASP9, EGR1, FYN, NFKB1, PARP1, CASP8, CASP7, ACTA2, ZNF296, ICAM1, BAK1, PTGS2, H2AX, CYCS, CLU, GZMK, GPX4, GCH1,
FAS, PMAIP1, RPSA, TP53, CTSK, SEC61G, NQO1, NDUFV2, TNFSF10, HSPB1

Gene set: Disease Progression
Link: http://ctdbase.org/detail.go?type=disease&acc=MESH:D018450
